Organism: Homo sapiens
Source: MSigDB 2026.2.Hs, Reactome pathways

Members (22):
EXO1 MAD2L2 MLH1 MSH2 MSH6 PCNA PMS2 POLD2 POLD3 POLH POLI REV1 REV3L RFC1 RFC2 RFC3 RFC4 RFC5 RPS27A UBA52 UBB UBC

Gene set: REACTOME_SOMATIC_HYPERMUTATION_OF_IMMUNOGLOBULIN_GENES_BY_ERROR_PRONE_MISMATCH_REPAIR_MMR
Somatic hypermutation of immunoglobulin genes by error-prone mismatch repair (MMR)
Exact source: R-HSA-9968295
